GO term: inositol trisphosphate biosynthetic process
Species: Mus musculus
Database: Gene Ontology annotations
Description: The chemical reactions and pathways resulting in the formation of inositol trisphosphate, 1,2,3,4,5,6-cyclohexanehexol, with three phosphate groups attached.
Identifier: GO:0032959
Synonyms: inositol trisphosphate anabolism; inositol trisphosphate biosynthesis; inositol trisphosphate formation; inositol trisphosphate synthesis; IP3 biosynthesis; IP3 biosynthetic process
Parent terms: is a inositol trisphosphate metabolic process; is a inositol phosphate biosynthetic process
Aspect: biological process
Evidence codes: IDA direct assay; IMP mutant phenotype; ISO sequence orthology

Genes annotated directly (4):
- Plcg2 (phospholipase C, gamma 2): acts upstream of or within, IDA PMID:9013981
- Scp2 (sterol carrier protein 2, liver): involved in, ISO
- Plcg1 (phospholipase C, gamma 1): involved in, ISO
- Ptafr (platelet-activating factor receptor): acts upstream of or within, IMP PMID:9013981
